# potassium ion transmembrane transporter activity (GO:0015079)

Organism: Homo sapiens
Source: miEAA, GO Annotations indirect mature

microRNAs (16):
hsa-let-7c-5p, hsa-miR-16-5p, hsa-miR-190a-3p, hsa-miR-30a-5p, hsa-miR-320a-3p, hsa-miR-329-3p, hsa-miR-362-3p, hsa-miR-3941, hsa-miR-4719, hsa-miR-4789-5p, hsa-miR-5011-5p, hsa-miR-5580-3p, hsa-miR-603, hsa-miR-6504-3p, hsa-miR-8485, hsa-miR-935
